# protein-glucosylgalactosylhydroxylysine glucosidase activity

Organism: Canis lupus familiaris
Source: Gene Ontology annotations
Aspect: molecular function
Evidence codes: IBA biological aspect of ancestor; IEA electronic annotation

Catalysis of the reaction: H2O + protein alpha-D-glucosyl-1,2-beta-D-galactosyl-L-hydroxylysine = protein beta-D-galactosyl-L-hydroxylysine + beta-D-glucose. The enzyme specifically hydrolyzes glucose from alpha-D-glucosyl- (1->2)-beta-D-galactosyl disaccharide units that are linked to hydroxylysine residues of collagen and collagen-like proteins.

Genes annotated directly (1):
- PGGHG (protein-glucosylgalactosylhydroxylysine glucosidase): enables, IEA; IBA

Identifier: GO:0047402
Parent terms: is a glucosidase activity; is a catalytic activity, acting on a protein
